# Rh isoimmunization

Organism: Saccharomyces cerevisiae S288C
Source: Alliance of Genome Resources disease annotations
Evidence codes: IEA electronic annotation

Associated genes (3):
- MEP1 (ammonium permease MEP1): implicated via orthology, IEA based on RHD (Hsa)
- MEP2 (ammonium permease MEP2): implicated via orthology, IEA based on RHD (Hsa)
- MEP3 (ammonium permease MEP3): implicated via orthology, IEA based on RHD (Hsa)

Identifier: DOID:4175
Synonyms: maternal alloimmunization; pregnancy induced alloimmunization; Rh incompatibility affecting management of mother
Parent terms: is a blood group incompatibility; is a hematopoietic system disease
